RO4554340-000
Homo sapiens, Probes & Drugs

Targets (4):
- AAK1 (AP2 associated kinase 1): inhibitor; biochemical pActivity 5.92
- CLK1 (CDC like kinase 1): inhibitor; biochemical pActivity 6.81
- CLK4 (CDC like kinase 4): inhibitor; biochemical pActivity 6.32
- DYRK1A (dual specificity tyrosine phosphorylation regulated kinase 1A): inhibitor; biochemical pActivity 5.99
